Organism: Homo sapiens
Source: ChEA3 tissue library, muscle
Content: genes co-expressed with the factor in samples of this tissue

Co-expressed genes (300):
CDKAL1, CEP350, MED13, CEP85L, UBR2, SNX13, TTC21B, IKZF2, TOGARAM1, FNIP1, HECTD1, PTPN4, LNPEP, RALGAPA1, TCP11L2, PCM1, N4BP2L2, USP47, BRWD1, KANSL1L, ANKAR, HERC1, VPS13C, ROCK2, ZNF407,
BRD10, ATG2B, KLHL24, JAK2, FBXW7, DYRK1A, WDR7, VPS13A, UBE3A, AKAP9, VCPIP1, ZNF780B, SPG11, HIPK3, MYO9A, SCAF8, USP24, ZNF808, BLTP1, ACOX1, ELF2, ZNF573, MLH3, PPP6R3, TDRD3,
PIAS2, SP4, DMD, RICTOR, PCMTD1, BIRC6, SMAD4, NEK10, VPS8, CLASP2, PEX13, CACUL1, ZNF17, B3GALNT2, USF3, USP15, AC096949.1, GPATCH2L, ZNF510, APC, ZNF772, LTN1, ZNF782, ELK4, ZC3H12C,
SPPL2A, UBR1, MORC3, MRPS30, RNF169, ZNF543, PRKAA2, DOP1A, RTTN, UBN2, ZBTB20, DMXL1, ERBIN, ZNF790, GIGYF2, MTR, VPS13D, RMND5A, FBXL4, NHLRC2, ATP8A1, PCF11, LNPK, TNKS2, ZNF644,
CEP192, SPAG9, RP11-176H8.1, MBNL1, ZBTB44, RIF1, PCNX1, ASH1L, SRMP2, RBM15, REV1, MAP3K4, MDN1, ZC3H6, HELZ, RC3H1, ESR1, CRYBG3, ICE2, HOOK3, ADAM20, SLC60A2, TAS2R30, PYGO1, MGA,
ZNF680, YTHDC2, GPBP1L1, TMEM14EP, ZNF33A, ZNF776, ZNF236, TUT4, TRAPPC8, LIFR, ZBED6, PKD2L2, SIM1, ANO5, CAMSAP2, USP9X, KRIT1, INO80D, RB1CC1, FANCM, ARFGEF1, NEK4, VEZT, ATAD2B, ZNF594,
MIGA1, GAPVD1, ZNF460, TPP2, MTPAP, SOX6, LONP2, BARD1, MED13L, LCOR, SENP6, XRN1, USP34, RANBP2, NAA25, KMT2C, ZNF398, DDI2, AC006994.1, CLASP1, ATP8A2P2, AC003989.4, KCNRG, ERCC6L2, CHD9,
ZNF91, APPL1, ZNF638, FGGY, EPC1, PCDHGB8P, GCFC2, ARHGAP10, LRP6, DENND1B, ZNF283, SLCO5A1, RORA, PEX1, RP11-213G2.3, SSH2, RP11-18B3.2, ZNF805, AKAP6, NR1D2, ARK2N, PPM1A, EXOC8, CCDC66, SWT1,
UBR5, PDSS1P1, STRN3, ZNF721, TTN, FAM185A, CH17-472G23.4, CENPC, TTBK2, ZNF484, NOL9, MAP2K6, HCFC2, ARHGEF12, MAP3K2, PARD3, NR3C2, PPP1R3A, KCNJ2, ZNF264, RBL1, ZBTB37, TULP4, ZNF44, ZNF417,
SOS2, DIAPH2, UBR3, USP25, NBEAL1, ZNF546, IBTK, DPP8, PDE4D, DPH6, ICE1, PDE4DIP, OTUD7B, BAZ2B, NEB, ZDBF2, PLCL2, KIF1B, DCUN1D1, ATF7IP, PIKFYVE, TRIP11, UNC13B, RP11-5N19.3, AGBL1,
ANKRD12, SALL4P7, MKLN1, CPED1, FSD1L, ATE1, FGD4, PTPRQ, XPO4, RELL1, PHC3, SIX4, RALGAPA1P1, ZNF148, MBNL2, GREB1L, ZFYVE9, ABCA5, EGF, ZNF248, SAR1B, AGTPBP1, XIAP, RPS6KA3, KIAA0232,
DOCK4, HYCC2, VWA8, PHB1P12, RP11-259P15.4, SPATA31G1, ATG14, PCDHGA8, HIVEP2, GOLGA4, APLF, PPM1L, RAPGEF6, ASAH2B, NR3C1, PDE7A, ANKRD26, POLK, RNF115, RBSN, ANAPC1, PRKG1, CCDC7, RP11-18B3.3, ZNF507

Transcription factor: ZFX (zinc finger protein X-linked)
